GO term: succinate-semialdehyde dehydrogenase (NAD+) activity
Species: Sus scrofa
Database: Gene Ontology annotations
Description: Catalysis of the reaction: succinate semialdehyde + NAD+ + H2O = succinate + NADH + H+.
Identifier: GO:0004777
Parent terms: is a aldehyde dehydrogenase (NAD+) activity; is a succinate-semialdehyde dehydrogenase [NAD(P)+] activity
Aspect: molecular function
Evidence codes: IBA biological aspect of ancestor; IEA electronic annotation

Genes annotated directly (2):
- ALDH2 (aldehyde dehydrogenase 2 family member): enables, IEA
- ALDH5A1 (aldehyde dehydrogenase 5 family member A1): enables, IEA; IBA
